Organism: Candidozyma auris
Source: Gene Ontology annotations
Aspect: biological process
Evidence codes: IEA electronic annotation

Genes annotated directly (3):
- CJI97_004612: acts upstream of or within, IEA
- CJI97_004613: acts upstream of or within, IEA
- CJI97_004614: acts upstream of or within, IEA

Further genes annotated to more specific terms (15):
- B9J08_000645
- B9J08_001077
- B9J08_001094
- B9J08_002059
- B9J08_003453
- B9J08_003735
- B9J08_003822
- B9J08_004116
- B9J08_004624
- B9J08_004661
- B9J08_005406
- B9J08_005567
- CYR1 (adenylate cyclase)
- GPA2 (guanine nucleotide-binding protein subunit alpha)
- TPK2 (cAMP-dependent protein kinase catalytic subunit)

GO term: negative regulation of DNA-templated transcription
Any process that stops, prevents, or reduces the frequency, rate or extent of cellular DNA-templated transcription.
Identifier: GO:0045892
Synonyms: down regulation of transcription, DNA-dependent; down-regulation of transcription, DNA-dependent; downregulation of transcription, DNA-dependent; negative regulation of cellular transcription, DNA-dependent; negative regulation of transcription, DNA-dependent; negative regulation of transcription, DNA-templated
Parent terms: is a regulation of DNA-templated transcription; is a negative regulation of RNA biosynthetic process
Regulates: negatively regulates DNA-templated transcription
Child terms with annotated genes: negative regulation of transcription by RNA polymerase II (15)
